DEZAPELISIB
Homo sapiens, DGIdb

Targets (5):
- PIK3CA (phosphatidylinositol-4,5-bisphosphate 3-kinase catalytic subunit alpha): inhibitor; GuideToPharmacology
- PIK3CB (phosphatidylinositol-4,5-bisphosphate 3-kinase catalytic subunit beta): inhibitor; GuideToPharmacology
- PIK3CD (phosphatidylinositol-4,5-bisphosphate 3-kinase catalytic subunit delta): inhibitor; GuideToPharmacology, TTD
- PIK3CG (phosphatidylinositol-4,5-bisphosphate 3-kinase catalytic subunit gamma): inhibitor; GuideToPharmacology
- TYRO3 (TYRO3 protein tyrosine kinase): TTD
